pontocerebellar hypoplasia type 1F
Danio rerio, Alliance of Genome Resources disease annotations

A pontocerebellar hypoplasia type 1 characterized by hypotonia, global developmental delay, poor overall growth, and dysmorphic facial features that has material basis in homozygous or compound heterozygous mutation in the EXOSC1 gene on chromosome 10q24.1.

Identifier: DOID:0112331
Synonyms: PCH1F
Parent terms: is a autosomal recessive disease; is a pontocerebellar hypoplasia type 1
Evidence codes: IEA electronic annotation

Associated genes (1):
- exosc1 (exosome component 1): implicated via orthology, IEA based on EXOSC1 (Hsa)
